# Uterine leiomyoma_Uterus_GSE2724

Organism: Homo sapiens
Source: Harmonizome dataset GEO Signatures of Differentially Expressed Genes for Diseases
Set type: disease perturbation
Association: gene-disease associations by differential expression of gene following disease perturbation
Measurement: gene expression by microarray

Increased expression (300):
CRMP1, B4GALT5, PHB1, MAP4K4, ABCC1, CIAPIN1, ELAVL1, FAM53C, TRIAP1, SACS, FECH, FN3KRP, RPA2, MYLK3, CYC1, MRPL24, AHCYL1, CCT3, DOK5, MACROH2A1, NDUFS2, MRM3, FN1, PPFIA4, RAPGEF5,
SLC25A12, APP, FKBP1A, OLFM1, TAOK3, UBE2L3, MAPK1, RNPEP, AAMP, EPHB4, LAMC1, RPS2, SEPTIN2, LINC00663, YAP1, CSNK2A1, UBE2Z, ADSL, RAP1GDS1, FAS, EXTL2, TIGAR, IFT46, RTN1, ADORA1,
CYP3A7, SLC25A46, ERCC1, SNX11, MBOAT2, ZMAT3, PRKACB, GTF2H1, COMMD3, CCT7, SNU13, COPZ1, RNF122, TSPAN3, PRPF31, TMEM183A, PRDX6, EIF2B2, CTNND1, PSMA4, IGSF1, CLNS1A, TMEM248, DIABLO, MAPKAPK5-AS1,
MCM3, TMEM45A, FAM32A, PSMD9, TERF2, GEMIN6, FGD1, TOMM34, PSMB3, RBFOX2, SAE1, OXSM, PFDN2, MEN1, VCP, SNX3, DDB2, MAPKAPK3, RBPJ, MTCP1, USP21, UBAP2L, ADO, ANXA6, IRGQ,
BMERB1, EIF1B, CYP2B6, ASCC1, SNRPD2, EIF3I, FBN2, MRPS35, RAP1B, FDXR, NDUFS3, NARS1, ECHS1, ENO1, RPL28, KDM5B, ATP5MC1, ARFIP2, LRRC8B, HDGFL3, PSMD11, FBXL7, SPG21, RPP40, GTF2E2,
ACOT13, LRRFIP1, VDAC2, ERGIC3, YARS1, MORF4L2, DYNLL1, UIMC1, ALOX12P2, RNASEH2B, UTP11, TDO2, VPS37C, CAPN2, AMZ2, BUD23, PHTF1, LYRM4, BAX, RABEPK, KEAP1, HABP2, MRPS33, PRKAG1, LSM7,
SUPT4H1, BLMH, MED9, IL33, NAV2, COPS8, CDKN1A, PDE1A, UQCRH, SRI, PSMB4, C1orf216, PRSS23, MSN, MDH2, SLC5A3, TIMM8B, MPC2, NDRG3, TNPO1, AP3S1, SEC24C, TANK, TFDP1, ARF6,
CS, PLA2G12A, TRAPPC3, IDH2, FAM114A1, NHP2, BABAM1, TRAM2, PCNA, GRM6, RIOX2, OAZ2, CRADD, COQ9, EFL1, PXMP2, COA3, TBXAS1, PHC2, SCARA3, NOVA1, EIF3A, KIR3DX1, ARPC5L, GDAP2,
MDH1, SOCS5, MZT2A, TRIM37, MLLT11, CELF1, DKK2, AHCY, MKRN1, MTFR1, KLHDC10, CYB5R4, HSDL2, EFNA4, POP4, PSMA5, LAMA4, NDUFA8, ATP5MF, TEX10, DNAJC25-GNG10, PPP1R12A, TMEM164, COX5B, EEIG1,
LY86, RBX1, NDUFB3, CYP3A5, P3H1, CLP1, FBXO34, CDK4, RAB13, ZFYVE26, NCOR1, PSME3, HLA-DPB1, MZT2B, CPNE1, NRBP1, BCAT2, RAB1A, ZNHIT1, ILRUN, ARF5, ALKBH1, RAB11A, POLE3, ATP10D,
RAB31, PSMA1, MAD2L1BP, COX7A2, SPTBN5, AK2, STX6, PI4KB, GTF3C2, CTNNBL1, SMAP1, MYO1B, DSE, WSB1, RPS27L, KHDRBS1, PSMD13, FBXW2, CDCA4, PSMB7, OAZ1, DDX19A, ATP5F1B, CCT5, TENT5C,
RRM1, AP3M2, NECTIN3, CHMP3, TPI1, PSMD8, RAB11FIP2, PGD, CGGBP1, MAZ, MANBA, UBE2N, SSX2IP, UFD1, ACO1, LOC730101, NSMAF, MRPL15, DHRS1, BZW1, GPR20, ELK3, RCC1, COPS3, CSF2RA

Decreased expression (300):
TGOLN2, NDEL1, FAT4, FH, MTRR, MTDH, TMEM87A, KLF11, MARVELD2, TNIP2, TPK1, FAM20B, IFITM1, MYL12A, ENTREP1, RUNX1T1, TMX2, TMEM123, SRSF4, AKAP8, FTO, HIVEP2, BMS1, TULP3, RGL1,
UBR2, KIF1B, NR2F2, ARHGAP29, RGN, GPATCH8, SHLD2, CATSPER2, NFU1, RFK, CALCOCO2, RPP25, GATA2, BIRC2, MEG3, AMOTL2, XPA, ODC1, PHKB, MLX, JAM2, ELP4, JMJD4, PCM1, ADRA2A,
PRDM4, CELF2, CDK18, TENT5A, MTO1, SLC9A6, ARAF, ATP6AP2, AUH, GALC, GALT, GARRE1, C1R, MADD, E4F1, OLFML1, FUCA1, STAMBP, KIAA0586, ORMDL2, HEXIM1, SERPINF1, ASL, PDILT, NSMCE4A,
ACSS3, STN1, RANGRF, P4HTM, LAMP1, GLO1, UFSP2, RAF1, BRAP, ITPRID2, SMAD2, MINDY1, GNE, LANCL2, PLAU, ATP6V0E2, CD200, KARS1, TCF4, ZFAND6, CASP9, PON3, ZNHIT6, ITIH5, UBL4A,
DDAH2, TM2D3, HBG2, HSD17B14, LRRFIP2, FRG1, CRELD1, TRIM68, SACM1L, OGFOD3, ACBD3, EIF2B1, PIK3C3, ENPP4, H2AZ2, SPECC1L, ACOT9, PTTG1IP, ABLIM1, CSGALNACT2, SULT1A1, CNNM3, RING1, CYB561, PTPRK,
GLT8D2, DENND10, ARHGAP10, KLHL2, BFAR, VPS26A, UXT, ABCA5, SLC25A14, IL1B, SDR39U1, BTD, PIGB, EFHD1, TMEM62, ENOX1, GNAI1, PARP4, ATF1, IGBP1, ANKS1A, TOR3A, BMI1, PEBP1, EPS15,
EXOSC7, PALMD, SLC35A1, NDUFS1, ZCCHC2, MOAP1, XK, ISG20L2, UFM1, RIC8B, F8, MYO5C, TJP2, IFIT5, MX2, SWAP70, IMPACT, RNF38, CYB5R2, SERPINB1, CFD, MSL1, FLRT2, KAZALD1, ZNF516,
C12orf43, GOLGB1, ABHD8, FBXO9, CSNK1E, TTC12, NPDC1, UTP14C, QKI, IL20RA, FAM131A, MPHOSPH6, OSBPL2, ECPAS, KHNYN, GTPBP6, RAI2, PLEKHF1, FOXP1, YIPF6, HTATIP2, MPHOSPH8, MORC4, CFAP298, SUPT3H,
PYGL, WBP4, UBN1, RGL2, SKP1, CDK12, PRRC2C, JHY, TMCC1, PTGER2, POU5F1B, TSPAN13, CDC42, PCGF3, TASOR, PIGT, S100A13, PIGP, PCBP2, IL17RA, HYPK, ERI2, HOXB7, SCP2, APMAP,
DDX5, ECHDC2, SZT2, PLTP, CNIH4, NAT1, SON, DKK3, H1-0, WDR45, ITPR3, SOX13, ITGB1BP1, CRYBG1, AXL, RER1, API5, ARID4B, ZBTB20, USP48, LAPTM4A, FKBP2, ATXN7, TBC1D12, QTMAN,
DIDO1, SLITRK5, DRG1, PDCD6IP, CNTN1, RARRES2, GUCY1B1, ACVR1, PIK3CB, MRPS7, PLCB4, ERCC8, KIF15, QRICH1, FLJ42627, RHOT2, PHACTR2, AZI2, SCAPER, PYCARD, TTC28, LPIN2, TAF2, RSBN1, ALDH5A1,
USP16, HK3, SSBP1, TDRD7, SPATA20, DHRS3, SNAP29, BCR, SART1, CHSY1, DAPK1, SLC35A2, SLC12A2, DICER1, GNG11, GREM2, C9orf78, ACTR1B, SCUBE2, RPL23AP32, ADCK2, ANK2, CCPG1, ZNF696, MYNN

Study: GSE2724
Link: http://www.ncbi.nlm.nih.gov/geo/query/acc.cgi?acc=GSE2724
